Organism: Homo sapiens
Source: miEAA, GO Annotations indirect mature

microRNAs (38):
hsa-miR-6722-3p, hsa-miR-4437, hsa-miR-4291, hsa-miR-922, hsa-miR-4269, hsa-miR-6715b-5p, hsa-miR-3157-5p, hsa-miR-17-5p, hsa-miR-21-5p, hsa-miR-214-3p, hsa-miR-6504-3p, hsa-miR-329-3p, hsa-miR-4692, hsa-miR-4690-3p, hsa-miR-93-5p, hsa-miR-1909-3p, hsa-miR-615-3p, hsa-miR-20a-5p, hsa-miR-6856-3p, hsa-miR-5685, hsa-miR-362-3p, hsa-miR-519d-3p, hsa-miR-6132, hsa-miR-4301, hsa-miR-593-5p,
hsa-miR-761, hsa-miR-5000-5p, hsa-miR-20b-5p, hsa-miR-24-3p, hsa-miR-4742-5p, hsa-miR-6836-5p, hsa-miR-181c-3p, hsa-miR-25-3p, hsa-miR-106b-5p, hsa-miR-548l, hsa-miR-5088-5p, hsa-miR-4514, hsa-miR-3619-5p

microRNA set: dynamin family protein polymerization involved in mitochondrial fission (GO:0003374)
